Relations of Homo sapiens BLCAP in curated interaction databases, through Pathway Commons

BLCAP interacts with ASGR1 (IntAct/BioGRID) [PMID 32296183]; CLDND2 (IntAct/BioGRID) [PMID 32296183]; CYSRT1 (IntAct/BioGRID) [PMID 32296183]; ELAVL1 (BioGRID) [PMID 19322201]; ESR1 (IntAct) [PMID 21217774]; FAM241B (IntAct/BioGRID) [PMID 32296183]; GIMAP1 (IntAct/BioGRID) [PMID 32296183]; GJA5 (IntAct/BioGRID) [PMID 32296183]; GOSR2 (IntAct/BioGRID) [PMID 32296183]; HNRNPH1 (BioGRID) [PMID 26760575]; HOXA1 (IntAct/BioGRID) [PMID 32296183]; LEMD1 (IntAct/BioGRID) [PMID 32296183]; LRAT (IntAct/BioGRID) [PMID 32296183]; MFSD5 (IntAct/BioGRID) [PMID 32296183]; NOTCH2NLA (IntAct/BioGRID) [PMID 25416956, 31515488]; RIGI (BioGRID) [PMID 32513696]; SKAP1 (IntAct/BioGRID) [PMID 25416956]; SSMEM1 (IntAct/BioGRID) [PMID 32296183]; TMEM14B (IntAct/BioGRID) [PMID 32296183]; TMEM237 (IntAct/BioGRID) [PMID 32296183]; TMEM31 (BioGRID) [PMID 32296183]; TRIM25 (BioGRID) [PMID 29117863].